Set: GOBP_REGULATION_OF_ADAPTIVE_IMMUNE_RESPONSE
Species: Homo sapiens
Database: MSigDB 2026.2.Hs, GO biological process
Description: regulation of adaptive immune response
Exact source: GO:0002819

Members (191):
SMAD7 EIF2AK4 SLC11A1 TBX21 SASH3 ZP3 DENND1B PAXIP1 ALOX15 SAMSN1 C4BPB IL1R1 IFNA2 IL27RA LILRB4 CEACAM1 IL12RB1 RIPK3 ZBTB1 FOXP3 CD81 SKAP1 PLA2G4A ARID5A KLHL22
BATF CD7 MSH2 NCKAP1L AGER BRD4 ADCY7 HMGB1 WAS SLC22A13 HLA-F TNFAIP3 EP300 TRPM4 PYCARD HLA-E IL23R NMU PRKCQ MR1 TNFRSF1B PTPRC IL33 SIRT1 IL10
NECTIN2 IL6ST SUSD4 MIR21 LGALS1 C4BPA CD69 BTK IL40 FZD5 CLC RAET1E EPHB2 NLRP10 CCR2 CR2 B2M AHR CD1A TP53BP1 PMS2 IL23A CD1B HAVCR2 LILRB1
HMCES CD55 PVR USP5 SECTM1 AKIRIN2 CD80 SOCS5 MALT1 SHLD2 CR1 LOXL3 ULBP3 MEF2C BTLA UFL1 RAET1G SLAMF1 CD1E CLCF1 RC3H2 HLA-DRA TREM2 HLA-C BCL6
CCL19 RIF1 NLRP3 CYRIB ANXA1 PRKCZ RAET1L FADD IL4I1 AZGP1 CD274 SLC15A4 FBXO38 PARP3 IL4 SUPT6H HFE JAK3 SHLD1 ZC3H12A ASCL2 IL12A TGFB1 IL27 YWHAG
IL33R IL18BP MAD2L2 MLH1 CD46 IFNB1 CD160 KLRD1 HLA-DRB1 HLA-A FCGR2B NFKBIZ TNFSF18 CLEC7A TNFRSF14 IL6 LAG3 HLA-B PDCD1 IL12B HSPD1 ULBP1 CR1L STAT5A PRKAA1
ULBP2 HLA-G TRAF2 XCL1 MAP3K7 TNFSF13 CD4 FUT7 IL12RB2 ARG1 OPA1 IRF1 TRAF6 JUNB HLA-H CD226 RC3H1 HLA-DRB3 TNFSF4 IL1B NFKBID EBI3 KMT5C STX7 BRD2
IL18 LGALS9 CD1C MAPK3 IL18R1 CLEC6A KLRC1 SHLD3 RSAD2 CARD9 IL2 TFRC IRF7 CD1D FOXJ1 KMT5B
